# ZNF234 (zinc finger protein 234)

Organism: Homo sapiens
Source: ChEA3, ARCHS4 co-expression library
Content: the 300 genes whose expression follows the factor's most closely across public RNA-seq samples

Co-expressed genes (300):
DMRTC2, RIF1, DDX3Y, DRC5, CASKP1, POU5F2, FAM221A, CYP3A5, ZNF850, NPFFR1, SHCBP1L, ZNF793, MTND5P21, ZBTB8B, MORC1, CA5A, ZNF713, KIR3DX1, TSLIG3C, ADAM17, SPATA8, AP4S1, ATP1A4, TCF23, ZNF383,
KIF6, MPV17L, TRIM73, ZNF891, TMEM266, ZNF382, CCDC122, PKD1L2, HCAR1, TLCD2, ZNF556, MCF2L2, ZNF716, OR7D2, CEP78, SH2B1, ZBTB8A, OR2A15P, F8A2, ASPA, ZNF665, TTC19, ZNF506, ZNF431, ZNF774,
BMS1P1, LRRC57, RPS6KA5, AGO3, MORN3, HTN1, SLC35E3, C5AR2, NMNAT1, ZNF554, ZNF527, FAM227A, HYKK, PCDHA4, TCEANC2, DPEP3, CFAP69, OLA1P3, SLC26A8, U2AF2, WTIP, CYCSP52, FOXL2NB, ZNF674, GANAB,
ZNF829, ALG10B, APH1A, CATSPERG, ZNF8, MOGAT3, ATXN7L3, PCDHGA8, ASB3, P2RX5-TAX1BP3, NXNL2, PPP5D1P, TMEM212, WFDC11, ZKSCAN3, GLIPR1L2, SPATA6L, TSPAN10, GNB1, TERB1, ACBD7, MINK1, CENPC, CNR2, RILPL1,
PGBD4, IZUMO2, GTF2IRD2, PRPF19, NUGGC, F2RL3, PDE4C, ARF3, ISY1-RAB43, SZRD1, PRR19, ZNF726, SPIRE2, LINC02210, NACC1, DAPK2, GABPB2, GEMIN6, CCNB3P1, PDCD6IPP2, DENR, RNFT2, UPF1, ZNF70, BCAS4,
RAB1B, BAG6, SLC25A16, OPRD1, WDPCP, GTF2IP7, CHMP4B, FAM228B, TRIM72, ZNF969P, GNRHR2, TMEM60, ALG11, NUCB1, NELFB, HERC2P8, HINFP, ADGRD2, OPHN1, METTL21A, HERC2P5, METTL2B, ORC4, CYP27C1, MOGS,
GALR1, GNB2, SDF4, TMEM192, USP5, PDZD7, KCNG4, ZNF320, PCDHA9, PCBD2, MRPS17P1, PRRC2A, ZNF99, AKT1, TMEM105, OPA3, ZNF785, SLC9A4, HDGF, DMAC2L, HNRNPL, TIGD1, ELOCP33, PTPA, TMC2,
ZNF445, CYSLTR1, TPH2, XPNPEP3, CCDC150, USHBP1, PAAF1, ZNF562, ZNF284, COX18, ZNF37BP, NFE2L1, ASB18, DBF4, PRKCSH, INTU, MGAT4C, PCDHGA6, BBS4, STOML1, FBXO48, MIPOL1, HELB, LRRC59, FAM168B,
ZNF500, BNIP3P28, AMD1P4, RBM22P2, XKR9, OR13I1P, ADAMTSL3, LDHAL6CP, PPP6R1, PXMP4, CCDC90B, DAND5, PCDHB1, ZIK1P1, TMEM213, ZNF233, SCLY, CABP4, RAB5C, NOP9, TRAPPC2, IFT38, SHISA9, SLC36A2, MGAT4B,
LHFPL5, OR4A14P, RDH13, PSPN, AP5S1, SH2D3A, CFAP92, NICN1, PPP1R9B, ABCA9, ZBTB25, RAB35, WFDC1, CCDC30, SEC61A1, TRMT9B, GSG1, P4HB, PBX2, WDR73, TCAF2, DAZL, CENPB, ZNF490, FLII,
INPPL1, ZNF37A, OR11A1, CAPNS1, ZNF626, LRRC74B, DELEC1, CA5B, NRDE2, FBXW10, TOR1AIP2, CNKSR3, TMEM68, EIF4G1, LYRM7, TOGARAM2, GLB1L3, ZNF273, HNRNPA1P54, CCDC142, EFCAB12, TMEM116, ZNF26, CARM1, NANOGP4,
CROCCP3, MSH5, MYLK3, AFMID, MTND4P30, PTGR2, COQ6, ACOT11, BSG, KCTD19, HIRA, TYW5, CCDC125, PDE11A, RAD23B, RPAIN, CFAP74, TAOK2, INO80C, SPRYD4, SH3BP5L, MANSC1, TRIM28, KCTD6, SLC60A2
